Compound: CAPTAN
Species: Homo sapiens
Database: Probes & Drugs

Targets (14):
- FFP: biochemical pActivity 5.12
- HTT (huntingtin): biochemical pActivity 4.85
- MAPK1 (mitogen-activated protein kinase 1): biochemical pActivity 4.8
- REP: biochemical pActivity 6.17
- HPGD (15-hydroxyprostaglandin dehydrogenase): biochemical pActivity 5.12
- RORC (RAR related orphan receptor C): biochemical pActivity 5.78
- HIF1A (hypoxia inducible factor 1 subunit alpha): biochemical pActivity 4.45
- ALOX15 (arachidonate 15-lipoxygenase): biochemical pActivity 6.0
- HSD17B10 (hydroxysteroid 17-beta dehydrogenase 10): biochemical pActivity 5.8
- LMNA (lamin A/C): biochemical pActivity 6.1
- CYP3A4 (cytochrome P450 family 3 subfamily A member 4): biochemical pActivity 4.85
- LEF: biochemical pActivity 5.25
- TSHR (thyroid stimulating hormone receptor): biochemical pActivity 5.05
- ALDH1A1 (aldehyde dehydrogenase 1 family member A1): biochemical pActivity 6.32
